GO term: response to methionine
Species: Caenorhabditis elegans
Database: Gene Ontology annotations
Description: Any process that results in a change in state or activity of a cell or an organism (in terms of movement, secretion, enzyme production, gene expression, etc.) as a result of a methionine stimulus.
Identifier: GO:1904640
Parent terms: is a response to amino acid; is a response to nitrogen compound; is a response to oxygen-containing compound
Aspect: biological process
Evidence codes: IMP mutant phenotype

Genes annotated directly (2):
- gcy-22 (Receptor-type guanylate cyclase gcy-22): involved in, IMP PMID:19523832
- che-1 (C2H2-type domain-containing protein;Transcription factor che-1): involved in, IMP PMID:19523832
